# Tctn3

Organism: Mus musculus
Source: miEAA, miRTarBase mature

microRNAs (9):
mmu-miR-297b-3p, mmu-miR-466a-3p, mmu-miR-466d-3p, mmu-miR-466e-3p, mmu-miR-466n-3p, mmu-miR-467g, mmu-miR-669f-3p, mmu-miR-669m-3p, mmu-miR-703
